GO term: mitochondrial transcription factor activity
Species: Schizosaccharomyces pombe
Database: Gene Ontology annotations
Description: Interacting with the mitochondrial promoter DNA to modulate transcription by the mitochondrial RNA polymerase.
Identifier: GO:0034246
Synonyms: mitochondrial polymerase transcription factor activity; mitochondrial RNA polymerase binding promoter specificity activity; mitochondrial RNA polymerase core promoter proximal region sequence-specific DNA binding transcription factor activity; mitochondrial RNA polymerase core promoter sequence-specific DNA binding transcription factor activity; mitochondrial RNA polymerase transcription factor activity, sequence-specific DNA binding; mitochondrial sequence-specific DNA binding transcription factor activity
Parent terms: is a transcription regulator activity
Aspect: molecular function
Evidence codes: EXP inferred from experiment; IBA biological aspect of ancestor; ISO sequence orthology

Genes annotated directly (2):
- cmb1 (cytosine-mismatch-binding protein 1): enables, ISO (part of transcription initiation at mitochondrial promoter)
- mtf1 (RNA polymerase-specificity factor Mtf1): enables, EXP (occurs in mitochondrion; part of transcription initiation at mitochondrial promoter) PMID:21357609; IBA
